# congenital dyserythropoietic anemia

Organism: Homo sapiens
Source: GenCC gene-disease validity submissions

Genes (2):
- SEC23B (SEC23 homolog B, COPII component): limited (autosomal recessive, Genomics England PanelApp)
- CDAN1 (codanin 1): limited (autosomal recessive, Genomics England PanelApp)

Identifier: MONDO:0019403
